GOCC_SYMBIONT_CONTAINING_VACUOLE
Mus musculus, MSigDB 2026.2.Mm, GO cellular component

symbiont-containing vacuole

Exact source: GO:0020003

Members (10):
Iigp1, Gbp3, Gbp7, Tgtp2, Gbp9, Vtn, Tgtp1, Gbp2b, Gbp2, Gbp6
